Organism: Homo sapiens
Source: Enrichr library lncHUB lncRNA Co-Expression
Set type: genes whose expression correlates most with the named gene across public RNA-seq samples
Resource: https://amp.pharm.mssm.edu/lnchub/

Genes (99):
ACBD3, ADIPOR1, ADSS2, ANKEF1, AR, ARID4B, ATF6, BLZF1, BROX, CALB2, CCDC125, CD46, CDC73, CERS2, CERS6, CFB, COG2, COPA, COPB2, CRNKL1, CT62, DAP3, DCAF6, DDI2, DDX59,
DHX29, DOP1B, EDEM3, EPRS1, ESR1, EXOC8, FAM20B, FBXO28, FOXA1, GATA3, GGPS1, GMCL2, GNPAT, GOLGA5, HEATR1, HHAT, IARS2, IRX5, JPT2, KCTD3, KIF16B, KLHL12, LEO1, LGALS8, LMX1B,
LRBA, LTAP1, MIA3, MISFA, NHERF1, NUP133, NVL, ODR4, PANK3, PBX1, PDXDC1, PIGM, PLEKHF2, PRLR, PRRC1, RAB3GAP2, RALGPS2, SCYL3, SEC16A, SEC23IP, SLC2A10, SLC35D4, SLC39A9, SMIM14, SPOPL,
SPTY2D1, SUCO, TBC1D9, TC2N, TFB2M, TIMM17A, TMCO1, TMEM135, TPR, TRPS1, TSNAX, TSNAX-DISC1, TTC6, UEVLD, UHMK1, VIRMA, WDR26, WWP1, XBP1, ZBTB41, ZBTB7B, ZC3H11B, ZNF281, ZNF552

Gene set: LGALS8-AS1
